protein tyrosine kinase binding (GO:1990782)
Homo sapiens, miEAA, GO Annotations indirect mature

microRNAs (724):
hsa-let-7a-5p, hsa-let-7b-5p, hsa-let-7c-5p, hsa-let-7d-5p, hsa-let-7e-5p, hsa-let-7f-5p, hsa-let-7g-5p, hsa-let-7i-5p, hsa-miR-1-3p, hsa-miR-100-3p, hsa-miR-100-5p, hsa-miR-101-3p, hsa-miR-101-5p, hsa-miR-103a-2-5p, hsa-miR-106a-5p, hsa-miR-106b-3p, hsa-miR-106b-5p, hsa-miR-10a-5p, hsa-miR-10b-5p, hsa-miR-1180-3p, hsa-miR-1184, hsa-miR-1207-3p, hsa-miR-1207-5p, hsa-miR-1224-3p, hsa-miR-1226-3p,
hsa-miR-1226-5p, hsa-miR-1236-3p, hsa-miR-1237-3p, hsa-miR-124-3p, hsa-miR-1244, hsa-miR-1245a, hsa-miR-1248, hsa-miR-1249-3p, hsa-miR-1249-5p, hsa-miR-1251-5p, hsa-miR-1255a, hsa-miR-1255b-5p, hsa-miR-1257, hsa-miR-125a-5p, hsa-miR-125b-1-3p, hsa-miR-125b-5p, hsa-miR-126-3p, hsa-miR-126-5p, hsa-miR-1260b, hsa-miR-1262, hsa-miR-1267, hsa-miR-127-5p, hsa-miR-1273h-3p, hsa-miR-1277-5p, hsa-miR-1278,
hsa-miR-128-3p, hsa-miR-1287-3p, hsa-miR-1288-5p, hsa-miR-1289, hsa-miR-129-1-3p, hsa-miR-129-5p, hsa-miR-1292-3p, hsa-miR-1293, hsa-miR-1294, hsa-miR-1296-3p, hsa-miR-1304-3p, hsa-miR-1306-5p, hsa-miR-130a-3p, hsa-miR-130b-3p, hsa-miR-130b-5p, hsa-miR-132-3p, hsa-miR-1323, hsa-miR-134-5p, hsa-miR-1343-5p, hsa-miR-135a-5p, hsa-miR-135b-3p, hsa-miR-135b-5p, hsa-miR-138-2-3p, hsa-miR-139-5p, hsa-miR-140-5p,
hsa-miR-141-5p, hsa-miR-142-5p, hsa-miR-143-3p, hsa-miR-143-5p, hsa-miR-145-5p, hsa-miR-146a-3p, hsa-miR-148a-3p, hsa-miR-148b-3p, hsa-miR-148b-5p, hsa-miR-149-3p, hsa-miR-152-3p, hsa-miR-153-3p, hsa-miR-1539, hsa-miR-15a-5p, hsa-miR-15b-5p, hsa-miR-16-5p, hsa-miR-17-5p, hsa-miR-181a-5p, hsa-miR-181b-2-3p, hsa-miR-181b-3p, hsa-miR-181b-5p, hsa-miR-181c-5p, hsa-miR-181d-5p, hsa-miR-182-3p, hsa-miR-1825,
hsa-miR-1827, hsa-miR-183-3p, hsa-miR-183-5p, hsa-miR-185-5p, hsa-miR-186-3p, hsa-miR-186-5p, hsa-miR-18a-3p, hsa-miR-18a-5p, hsa-miR-190a-3p, hsa-miR-191-5p, hsa-miR-1910-3p, hsa-miR-1910-5p, hsa-miR-1911-3p, hsa-miR-1915-3p, hsa-miR-1915-5p, hsa-miR-192-5p, hsa-miR-193b-3p, hsa-miR-195-5p, hsa-miR-197-3p, hsa-miR-1972, hsa-miR-199a-5p, hsa-miR-199b-5p, hsa-miR-19a-3p, hsa-miR-19b-3p, hsa-miR-200c-5p,
hsa-miR-202-3p, hsa-miR-203a-3p, hsa-miR-203b-5p, hsa-miR-204-3p, hsa-miR-204-5p, hsa-miR-205-3p, hsa-miR-206, hsa-miR-20a-5p, hsa-miR-20b-5p, hsa-miR-21-5p, hsa-miR-211-5p, hsa-miR-2110, hsa-miR-2114-5p, hsa-miR-2115-3p, hsa-miR-215-5p, hsa-miR-216b-3p, hsa-miR-218-5p, hsa-miR-219a-2-3p, hsa-miR-22-5p, hsa-miR-221-5p, hsa-miR-222-3p, hsa-miR-223-3p, hsa-miR-224-5p, hsa-miR-2276-3p, hsa-miR-2276-5p,
hsa-miR-2355-5p, hsa-miR-23a-3p, hsa-miR-2467-3p, hsa-miR-25-3p, hsa-miR-25-5p, hsa-miR-26a-5p, hsa-miR-26b-5p, hsa-miR-27a-3p, hsa-miR-27b-3p, hsa-miR-298, hsa-miR-29a-3p, hsa-miR-29b-3p, hsa-miR-29c-3p, hsa-miR-301a-3p, hsa-miR-301a-5p, hsa-miR-301b-3p, hsa-miR-301b-5p, hsa-miR-302a-3p, hsa-miR-302b-3p, hsa-miR-302b-5p, hsa-miR-302c-3p, hsa-miR-302d-3p, hsa-miR-302d-5p, hsa-miR-302e, hsa-miR-3065-5p,
hsa-miR-3074-5p, hsa-miR-30a-3p, hsa-miR-30a-5p, hsa-miR-30b-5p, hsa-miR-30c-1-3p, hsa-miR-30c-2-3p, hsa-miR-30c-5p, hsa-miR-30d-3p, hsa-miR-30d-5p, hsa-miR-30e-3p, hsa-miR-30e-5p, hsa-miR-31-3p, hsa-miR-3124-3p, hsa-miR-3125, hsa-miR-3126-5p, hsa-miR-3127-3p, hsa-miR-3129-3p, hsa-miR-3133, hsa-miR-3140-3p, hsa-miR-3150a-3p, hsa-miR-3159, hsa-miR-3163, hsa-miR-3165, hsa-miR-3175, hsa-miR-3179,
hsa-miR-3180-5p, hsa-miR-3183, hsa-miR-3192-3p, hsa-miR-3192-5p, hsa-miR-3193, hsa-miR-3194-5p, hsa-miR-32-5p, hsa-miR-3200-5p, hsa-miR-3202, hsa-miR-320a-3p, hsa-miR-320b, hsa-miR-320c, hsa-miR-320d, hsa-miR-323a-5p, hsa-miR-324-3p, hsa-miR-329-3p, hsa-miR-335-5p, hsa-miR-338-3p, hsa-miR-33a-5p, hsa-miR-33b-5p, hsa-miR-342-5p, hsa-miR-346, hsa-miR-34a-5p, hsa-miR-34c-5p, hsa-miR-3529-3p,
hsa-miR-3606-3p, hsa-miR-3609, hsa-miR-361-5p, hsa-miR-3612, hsa-miR-3615, hsa-miR-3616-3p, hsa-miR-3616-5p, hsa-miR-3617-3p, hsa-miR-362-3p, hsa-miR-362-5p, hsa-miR-3622a-3p, hsa-miR-3622b-3p, hsa-miR-3622b-5p, hsa-miR-363-3p, hsa-miR-363-5p, hsa-miR-3650, hsa-miR-3655, hsa-miR-365a-3p, hsa-miR-3666, hsa-miR-367-3p, hsa-miR-367-5p, hsa-miR-3674, hsa-miR-3678-3p, hsa-miR-3680-3p, hsa-miR-3689d,
hsa-miR-370-3p, hsa-miR-3714, hsa-miR-371a-5p, hsa-miR-372-3p, hsa-miR-373-3p, hsa-miR-374a-3p, hsa-miR-375-3p, hsa-miR-377-5p, hsa-miR-378a-3p, hsa-miR-380-5p, hsa-miR-383-5p, hsa-miR-384, hsa-miR-3910, hsa-miR-3912-3p, hsa-miR-3916, hsa-miR-3918, hsa-miR-3921, hsa-miR-3937, hsa-miR-3940-3p, hsa-miR-3941, hsa-miR-3943, hsa-miR-3944-5p, hsa-miR-410-3p, hsa-miR-421, hsa-miR-423-3p,
hsa-miR-424-5p, hsa-miR-425-3p, hsa-miR-425-5p, hsa-miR-4252, hsa-miR-4257, hsa-miR-4259, hsa-miR-4260, hsa-miR-4271, hsa-miR-4275, hsa-miR-4277, hsa-miR-4282, hsa-miR-4284, hsa-miR-4286, hsa-miR-4289, hsa-miR-4292, hsa-miR-4295, hsa-miR-4297, hsa-miR-4308, hsa-miR-4310, hsa-miR-4320, hsa-miR-4323, hsa-miR-4327, hsa-miR-4418, hsa-miR-4420, hsa-miR-4423-3p,
hsa-miR-4429, hsa-miR-4433b-3p, hsa-miR-4433b-5p, hsa-miR-4436b-3p, hsa-miR-4436b-5p, hsa-miR-4446-5p, hsa-miR-4452, hsa-miR-4458, hsa-miR-4460, hsa-miR-4463, hsa-miR-4470, hsa-miR-4476, hsa-miR-4477a, hsa-miR-4483, hsa-miR-4487, hsa-miR-4493, hsa-miR-4497, hsa-miR-449b-3p, hsa-miR-4500, hsa-miR-4502, hsa-miR-4504, hsa-miR-4505, hsa-miR-4506, hsa-miR-4509, hsa-miR-450a-2-3p,
hsa-miR-450b-3p, hsa-miR-4512, hsa-miR-4514, hsa-miR-452-3p, hsa-miR-452-5p, hsa-miR-4521, hsa-miR-4522, hsa-miR-4524a-5p, hsa-miR-4524b-5p, hsa-miR-4536-5p, hsa-miR-4537, hsa-miR-454-3p, hsa-miR-4540, hsa-miR-455-3p, hsa-miR-4632-5p, hsa-miR-4635, hsa-miR-4638-3p, hsa-miR-4640-5p, hsa-miR-4645-5p, hsa-miR-4646-3p, hsa-miR-4650-5p, hsa-miR-4651, hsa-miR-4652-3p, hsa-miR-4653-5p, hsa-miR-4659a-3p,
hsa-miR-4659b-3p, hsa-miR-4662a-5p, hsa-miR-4664-3p, hsa-miR-4664-5p, hsa-miR-4670-3p, hsa-miR-4671-3p, hsa-miR-4673, hsa-miR-4676-3p, hsa-miR-4676-5p, hsa-miR-4677-3p, hsa-miR-4679, hsa-miR-4680-3p, hsa-miR-4691-3p, hsa-miR-4692, hsa-miR-4693-5p, hsa-miR-4695-5p, hsa-miR-4697-3p, hsa-miR-4701-3p, hsa-miR-4703-3p, hsa-miR-4708-3p, hsa-miR-4710, hsa-miR-4713-3p, hsa-miR-4716-5p, hsa-miR-4717-3p, hsa-miR-4719,
hsa-miR-4720-3p, hsa-miR-4720-5p, hsa-miR-4721, hsa-miR-4722-3p, hsa-miR-4723-3p, hsa-miR-4724-5p, hsa-miR-4725-3p, hsa-miR-4726-3p, hsa-miR-4726-5p, hsa-miR-4727-5p, hsa-miR-4728-5p, hsa-miR-4731-5p, hsa-miR-4732-5p, hsa-miR-4733-3p, hsa-miR-4733-5p, hsa-miR-4735-5p, hsa-miR-4744, hsa-miR-4747-5p, hsa-miR-4755-5p, hsa-miR-4761-5p, hsa-miR-4763-3p, hsa-miR-4768-3p, hsa-miR-4769-3p, hsa-miR-4772-3p, hsa-miR-4778-3p,
hsa-miR-4778-5p, hsa-miR-4786-3p, hsa-miR-4790-3p, hsa-miR-4790-5p, hsa-miR-4793-3p, hsa-miR-4796-3p, hsa-miR-4799-3p, hsa-miR-4802-3p, hsa-miR-4804-3p, hsa-miR-484, hsa-miR-485-5p, hsa-miR-489-3p, hsa-miR-490-5p, hsa-miR-491-5p, hsa-miR-495-3p, hsa-miR-497-3p, hsa-miR-497-5p, hsa-miR-498-5p, hsa-miR-499b-5p, hsa-miR-5006-3p, hsa-miR-500a-3p, hsa-miR-500b-5p, hsa-miR-501-3p, hsa-miR-501-5p, hsa-miR-5011-3p,
hsa-miR-502-3p, hsa-miR-503-5p, hsa-miR-504-5p, hsa-miR-505-3p, hsa-miR-508-5p, hsa-miR-509-3-5p, hsa-miR-509-5p, hsa-miR-510-3p, hsa-miR-510-5p, hsa-miR-512-5p, hsa-miR-513a-3p, hsa-miR-513b-5p, hsa-miR-513c-3p, hsa-miR-5186, hsa-miR-5189-3p, hsa-miR-5196-5p, hsa-miR-5197-3p, hsa-miR-5197-5p, hsa-miR-519a-3p, hsa-miR-519b-3p, hsa-miR-519c-3p, hsa-miR-519d-3p, hsa-miR-520a-3p, hsa-miR-520b-3p, hsa-miR-520c-3p,
hsa-miR-520d-3p, hsa-miR-520e-3p, hsa-miR-520g-3p, hsa-miR-520h, hsa-miR-526b-3p, hsa-miR-542-3p, hsa-miR-544a, hsa-miR-548a-5p, hsa-miR-548aa, hsa-miR-548ab, hsa-miR-548ac, hsa-miR-548ad-5p, hsa-miR-548ae-3p, hsa-miR-548ae-5p, hsa-miR-548ah-3p, hsa-miR-548ah-5p, hsa-miR-548aj-3p, hsa-miR-548ak, hsa-miR-548am-3p, hsa-miR-548am-5p, hsa-miR-548ao-5p, hsa-miR-548ap-3p, hsa-miR-548ap-5p, hsa-miR-548aq-3p, hsa-miR-548aq-5p,
hsa-miR-548ar-5p, hsa-miR-548as-5p, hsa-miR-548at-5p, hsa-miR-548au-5p, hsa-miR-548av-5p, hsa-miR-548ax, hsa-miR-548ay-5p, hsa-miR-548az-5p, hsa-miR-548b-5p, hsa-miR-548bb-3p, hsa-miR-548bb-5p, hsa-miR-548c-3p, hsa-miR-548c-5p, hsa-miR-548d-3p, hsa-miR-548d-5p, hsa-miR-548h-3p, hsa-miR-548h-5p, hsa-miR-548i, hsa-miR-548j-3p, hsa-miR-548j-5p, hsa-miR-548k, hsa-miR-548l, hsa-miR-548n, hsa-miR-548o-5p, hsa-miR-548t-3p,
hsa-miR-548t-5p, hsa-miR-548w, hsa-miR-548x-3p, hsa-miR-548y, hsa-miR-548z, hsa-miR-550a-3p, hsa-miR-550b-3p, hsa-miR-5571-3p, hsa-miR-5572, hsa-miR-5581-5p, hsa-miR-5583-5p, hsa-miR-5584-3p, hsa-miR-5585-5p, hsa-miR-5587-3p, hsa-miR-5588-3p, hsa-miR-5588-5p, hsa-miR-5589-3p, hsa-miR-559, hsa-miR-5590-3p, hsa-miR-5590-5p, hsa-miR-563, hsa-miR-5680, hsa-miR-5682, hsa-miR-5683, hsa-miR-5684,
hsa-miR-5688, hsa-miR-5691, hsa-miR-5702, hsa-miR-573, hsa-miR-575, hsa-miR-576-3p, hsa-miR-578, hsa-miR-5787, hsa-miR-580-5p, hsa-miR-582-3p, hsa-miR-582-5p, hsa-miR-590-3p, hsa-miR-592, hsa-miR-597-5p, hsa-miR-600, hsa-miR-603, hsa-miR-605-3p, hsa-miR-605-5p, hsa-miR-6068, hsa-miR-6072, hsa-miR-608, hsa-miR-6080, hsa-miR-6081, hsa-miR-6086, hsa-miR-6126,
hsa-miR-6128, hsa-miR-613, hsa-miR-6132, hsa-miR-615-3p, hsa-miR-6165, hsa-miR-619-3p, hsa-miR-623, hsa-miR-636, hsa-miR-638, hsa-miR-640, hsa-miR-642a-5p, hsa-miR-646, hsa-miR-6499-3p, hsa-miR-650, hsa-miR-6511a-5p, hsa-miR-6512-3p, hsa-miR-6516-5p, hsa-miR-656-3p, hsa-miR-664b-5p, hsa-miR-665, hsa-miR-6717-5p, hsa-miR-6718-5p, hsa-miR-6720-5p, hsa-miR-6721-5p, hsa-miR-6726-3p,
hsa-miR-6727-3p, hsa-miR-6729-3p, hsa-miR-6731-3p, hsa-miR-6731-5p, hsa-miR-6732-3p, hsa-miR-6735-5p, hsa-miR-6736-3p, hsa-miR-6736-5p, hsa-miR-6737-5p, hsa-miR-6741-3p, hsa-miR-6741-5p, hsa-miR-6744-5p, hsa-miR-6745, hsa-miR-6746-5p, hsa-miR-6747-5p, hsa-miR-6751-5p, hsa-miR-6752-3p, hsa-miR-6752-5p, hsa-miR-6755-3p, hsa-miR-6756-3p, hsa-miR-6756-5p, hsa-miR-676-5p, hsa-miR-6763-5p, hsa-miR-6764-5p, hsa-miR-6765-3p,
hsa-miR-6766-5p, hsa-miR-6768-3p, hsa-miR-6769a-3p, hsa-miR-6769b-3p, hsa-miR-6771-5p, hsa-miR-6777-3p, hsa-miR-6780b-5p, hsa-miR-6783-5p, hsa-miR-6784-5p, hsa-miR-6785-5p, hsa-miR-6787-3p, hsa-miR-6788-5p, hsa-miR-6790-3p, hsa-miR-6791-5p, hsa-miR-6793-3p, hsa-miR-6795-5p, hsa-miR-6797-5p, hsa-miR-6798-3p, hsa-miR-6800-3p, hsa-miR-6803-5p, hsa-miR-6805-3p, hsa-miR-6807-5p, hsa-miR-6808-5p, hsa-miR-6810-5p, hsa-miR-6811-3p,
hsa-miR-6812-5p, hsa-miR-6814-5p, hsa-miR-6815-3p, hsa-miR-6817-3p, hsa-miR-6817-5p, hsa-miR-6818-5p, hsa-miR-6819-3p, hsa-miR-6819-5p, hsa-miR-6821-3p, hsa-miR-6825-5p, hsa-miR-6826-3p, hsa-miR-6826-5p, hsa-miR-6832-3p, hsa-miR-6832-5p, hsa-miR-6835-5p, hsa-miR-6836-5p, hsa-miR-6838-5p, hsa-miR-6840-3p, hsa-miR-6842-5p, hsa-miR-6847-3p, hsa-miR-6847-5p, hsa-miR-6849-3p, hsa-miR-6851-5p, hsa-miR-6856-3p, hsa-miR-6857-5p,
hsa-miR-6858-3p, hsa-miR-6859-5p, hsa-miR-6867-5p, hsa-miR-6868-3p, hsa-miR-6870-3p, hsa-miR-6871-3p, hsa-miR-6872-3p, hsa-miR-6874-3p, hsa-miR-6875-3p, hsa-miR-6875-5p, hsa-miR-6876-5p, hsa-miR-6877-3p, hsa-miR-6878-5p, hsa-miR-6879-5p, hsa-miR-6880-5p, hsa-miR-6883-5p, hsa-miR-6884-5p, hsa-miR-6885-3p, hsa-miR-6887-5p, hsa-miR-6890-3p, hsa-miR-6890-5p, hsa-miR-6891-3p, hsa-miR-6892-3p, hsa-miR-6893-3p, hsa-miR-6893-5p,
hsa-miR-6895-5p, hsa-miR-7-1-3p, hsa-miR-7-2-3p, hsa-miR-7-5p, hsa-miR-7109-3p, hsa-miR-7110-5p, hsa-miR-7152-5p, hsa-miR-7156-3p, hsa-miR-7157-5p, hsa-miR-760, hsa-miR-766-3p, hsa-miR-767-5p, hsa-miR-769-3p, hsa-miR-769-5p, hsa-miR-7703, hsa-miR-7843-3p, hsa-miR-7843-5p, hsa-miR-7844-5p, hsa-miR-7847-3p, hsa-miR-7851-3p, hsa-miR-7975, hsa-miR-7977, hsa-miR-8053, hsa-miR-8054, hsa-miR-8065,
hsa-miR-8071, hsa-miR-8073, hsa-miR-8085, hsa-miR-8485, hsa-miR-873-3p, hsa-miR-876-3p, hsa-miR-877-3p, hsa-miR-877-5p, hsa-miR-889-3p, hsa-miR-892b, hsa-miR-892c-3p, hsa-miR-9-3p, hsa-miR-9-5p, hsa-miR-92a-3p, hsa-miR-92b-3p, hsa-miR-93-3p, hsa-miR-93-5p, hsa-miR-939-5p, hsa-miR-940, hsa-miR-942-5p, hsa-miR-95-5p, hsa-miR-98-5p, hsa-miR-99a-5p, hsa-miR-99b-5p
